# ZSCAN5A (zinc finger and SCAN domain containing 5A)

Organism: Homo sapiens
Source: TFLink, small- and large-scale evidence

Targets (3039):
AAAS, AADAT, ABCA13, ABCA7, ABCC12, ABCC2, ABCC3, ABCC8, ABCD3, ABCD4, ABCE1, ABCF1, ABCF2, ABCG2, ABHD13, ABHD17C, ABI3BP, ABL1, ABLIM3, ABT1, ACACB, ACAD10, ACADM, ACAP2, ACAT1,
ACAT2, ACBD3, ACBD4, ACKR5, ACOT12, ACOT13, ACOT2, ACOT8, ACOX2, ACP2, ACP3, ACSBG1, ACSL1, ACSL3, ACSL5, ACSS2, ACSS3, ACTA2, ACTBL2, ACTL6A, ACTN1, ACTN3, ACTN4, ACTR3, ACTR6,
ACTR8, ACYP2, ADAM10, ADAM12, ADAM15, ADAM9, ADAMTS17, ADAMTS5, ADAMTS6, ADAMTSL4, ADAP2, ADCK2, ADCY1, ADCY2, ADCY7, ADD1, ADD3, ADGRD1, ADGRE2, ADGRE3, ADGRF5, ADGRG1, ADGRG6, ADGRV1, ADHFE1,
ADIPOR2, ADISSP, ADNP, ADPGK, ADPRS, ADSL, AFDN, AFF1, AFG2A, AFG2B, AGBL2, AGBL4, AGBL5, AGK, AGO3, AGO4, AGPAT2, AGPAT3, AGPS, AGTPBP1, AGTR1, AGXT, AHDC1, AIF1, AIM2,
AK9, AKAP13, AKAP3, AKAP7, AKAP9, AKIP1, AKR1A1, AKR1C1, AKT2, AKTIP, ALDH3A1, ALDH7A1, ALDH9A1, ALDOC, ALG1, ALG10, ALG11, ALG14, ALG8, ALKAL2, ALKBH2, ALOX12, ALOX5, ALOXE3, AMDHD2,
AMFR, AMOTL1, AMPD2, AMPH, AMZ2, ANAPC16, ANAPC2, ANAPC5, ANG, ANGEL1, ANGPTL2, ANK3, ANKDD1B, ANKFN1, ANKFY1, ANKHD1, ANKHD1-EIF4EBP3, ANKRD11, ANKRD18B, ANKRD26, ANKRD27, ANKRD36, ANKRD40, ANKRD42, ANKRD46,
ANKRD53, ANKRD54, ANKRD55, ANKRD6, ANKRD61, ANKS1B, ANLN, ANO2, ANPEP, ANTXR2, ANXA2, ANXA4, AOC1, AOPEP, AP2A2, AP3B2, AP3M1, AP3M2, APBA2, APBA3, APBB1IP, APC, APEX1, API5, APP,
APPL2, AQP10, ARAP1, AREL1, ARFGAP2, ARFGEF2, ARHGAP10, ARHGAP17, ARHGAP22, ARHGAP33, ARHGEF10, ARHGEF10L, ARHGEF11, ARHGEF15, ARHGEF28, ARHGEF3, ARHGEF37, ARHGEF7, ARID1A, ARID1B, ARIH1, ARIH2, ARL1, ARL14, ARL8B,
ARLN, ARMC10, ARMC8, ARMH1, ARNT, ARPC5L, ARPP21, ARRDC1, ASAP1, ASB13, ASB8, ASCC2, ASMTL, ASNS, ASPM, ASTN1, ASXL1, ASZ1, ATAD2, ATAT1, ATE1, ATF3, ATF5, ATF7, ATG10,
ATG13, ATG4C, ATG7, ATM, ATOSA, ATP13A1, ATP1A1, ATP1A2, ATP2A2, ATP2B1, ATP2C2, ATP5F1A, ATP5MC3, ATP5MF, ATP5MF-PTCD1, ATP5MJ, ATP5PB, ATP6V1E1, ATP6V1G2, ATP7B, ATP8B2, ATP8B4, ATP9B, ATPAF1, ATXN10,
ATXN2L, ATXN7, ATXN7L1, ATXN7L2, AURKA, AURKC, AZI2, AZIN1, B3GALNT1, B3GALNT2, B3GALT5, B3GAT3, B3GLCT, B3GNT2, B4GALNT1, B4GALT6, B4GALT7, B4GAT1, B9D1, BABAM2, BACH2, BAHD1, BAP1, BASP1, BAZ2A,
BAZ2B, BBS5, BBS9, BBX, BCAR3, BCL2L1, BCL2L12, BCO2, BDH1, BDNF, BECN1, BHLHA15, BHLHE40, BHMT2, BICDL1, BIRC6, BIVM, BKGD, BLK, BLM, BLMH, BLTP2, BLTP3B, BLVRA, BMAL1,
BMS1, BNC1, BNIP2, BNIPL, BOD1, BOD1L1, BORCS5, BORCS7, BORCS7-ASMT, BPGM, BPHL, BPI, BPTF, BRAP, BRD9, BRF2, BRWD1, BSCL2, BSDC1, BSG, BSX, BTAF1, BTBD16, BTBD8, BUB1,
C10orf90, C12orf56, C14orf93, C17orf100, C17orf58, C17orf75, C18orf32, C18orf54, C19orf38, C19orf48P, C19orf81, C1GALT1, C1orf105, C1orf146, C1orf162, C1orf21, C1orf52, C1orf53, C1orf56, C1orf74, C1QBP, C1S, C20orf96, C21orf91, C2CD3,
C2CD4A, C2orf42, C2orf78, C3, C5orf24, C6orf141, C6orf89, C9orf72, CA14, CA2, CAAP1, CACHD1, CACNA1C, CACNA1D, CACNA1F, CACNG2, CADPS, CAGE1, CALCB, CALCOCO2, CALM1, CALM2, CALM3, CALR, CALU,
CAMK1, CAMK2A, CAMLG, CAMSAP3, CANX, CAPN1, CAPN2, CAPN7, CAPRIN1, CAPS2, CAPZB, CARINH, CARMIL1, CARS2, CASP9, CASR, CAST, CAT, CATSPERE, CATSPERT, CAV3, CBLB, CBR1, CBR3, CBX3,
CC2D1B, CCAR1, CCAR2, CCDC107, CCDC110, CCDC124, CCDC125, CCDC126, CCDC138, CCDC144A, CCDC150, CCDC152, CCDC18, CCDC186, CCDC200, CCDC24, CCDC3, CCDC30, CCDC34, CCDC47, CCDC59, CCDC61, CCDC71, CCDC77, CCDC81,
CCDC82, CCDC86, CCDC88A, CCDC88C, CCDC91, CCER1, CCL3L1, CCNB1, CCNI, CCNJL, CCNYL1, CCR2, CCRL2, CCSER1, CCT2, CCT6B, CCT7, CD163, CD163L1, CD2AP, CD300LD, CD302, CD37, CD38, CD4,
CD40, CD86, CD96, CDAN1, CDC16, CDC20, CDC20B, CDC25C, CDC27, CDC42BPA, CDC42BPB, CDC42EP4, CDC42SE2, CDC50A, CDC73, CDH1, CDH13, CDH18, CDHR2, CDK11B, CDK12, CDK14, CDK16, CDK17, CDK5RAP1,
CDK7, CDK8, CDKL1, CDKN2AIP, CDYL, CDYL2, CEACAM1, CEACAM20, CEBPZOS, CELA3B, CELF3, CELF4, CENPU, CEP112, CEP135, CEP15, CEP162, CEP170, CEP250, CEP295, CEP44, CEP85, CEP89, CERKL, CERS5,
CERS6, CERT1, CES1, CES2, CFAP144, CFAP157, CFAP206, CFAP20DC, CFAP221, CFAP298, CFAP298-TCP10L, CFAP418, CFAP46, CFAP57, CFAP61, CFAP95, CFAP97, CFLAR, CGB2, CGRRF1, CHAMP1, CHD1, CHD1L, CHD2, CHD4,
CHD8, CHIC2, CHID1, CHKA, CHMP1A, CHMP1B, CHMP4B, CHMP7, CHN2, CHPF, CHRNA4, CHRNA5, CHRNA7, CHST6, CHUK, CHURC1-FNTB, CIAO2B, CIB2, CIC, CIDEA, CIMAP2, CIRSR, CISD2, CKAP2, CKAP5,
CKM, CLASP2, CLCN1, CLCN3, CLDN11, CLDND1, CLEC1A, CLEC3A, CLINT1, CLIP1, CLIP4, CLK1, CLMN, CLN6, CLN8, CLP1, CLPB, CLPTM1, CLPTM1L, CLSTN3, CLTC, CLU, CLUL1, CMAS, CMTM2,
CMTM5, CMTR2, CNDP2, CNIH4, CNMD, CNN1, CNNM3, CNOT1, CNOT7, CNOT9, CNTN2, CNTN4, CNTNAP2, CNTNAP4, CNTRL, CNTROB, COA1, COA5, COA6, COG2, COL23A1, COL26A1, COL4A2, COL5A1, COL8A1,
COMMD10, COMMD2, COMT, COPA, COPB1, COPS3, COPS5, COQ10B, COQ2, COX15, COX16, COX17, COX4I1, COX5A, COXFA4, CPAMD8, CPEB3, CPLANE1, CPLX1, CPNE1, CPOX, CPSF6, CR2, CRACD, CRB1,
CREB3, CREB5, CREBBP, CRHR1, CRIPT, CRLS1, CRNKL1, CRTAC1, CRTAP, CRYBG1, CRYGN, CSDE1, CSE1L, CSGALNACT2, CSNK1A1, CSNK1G1, CSPP1, CSTPP1, CT55, CTBP1, CTDSP2, CTDSPL2, CTH, CTLA4, CTNNA1,
CTNNB1, CTNNBL1, CTNND1, CTPS1, CTRL, CTSC, CTXN3, CUEDC1, CUL2, CUL4B, CUL9, CUTC, CWH43, CXADR, CXCL12, CXCL5, CYB5R4, CYFIP1, CYP46A1, CYP4A11, CYP4A22, CYP4B1, CYP51A1, CYREN, CYSTM1,
CZIB, DAAM2, DAB1, DAD1, DALRD3, DAPK1, DBR1, DBT, DCAF1, DCAF17, DCAF4, DCAF6, DCAF8, DCAKD, DCDC2, DCLK1, DCLRE1C, DCP1B, DCTD, DCTN2, DCTN4, DDAH1, DDB1, DDHD2, DDR2,
DDX10, DDX17, DDX19A, DDX23, DDX39B, DDX42, DDX47, DDX59, DEFB131A, DEMA1, DENND10, DENND2A, DENND2B, DENND2C, DENND2D, DENND4C, DEPDC7, DERL2, DGKG, DHDH, DHFR2, DHPS, DHRS1, DHRS13, DHRS2,
DHRS4, DHRS9, DHTKD1, DHX15, DHX32, DHX35, DHX36, DHX40, DHX57, DIAPH1, DIO2, DLEU7, DLG1, DLG2, DLG5, DLGAP1, DLGAP2, DMAP1, DMRT1, DMRTB1, DMXL2, DNA2, DNAAF3, DNAH14, DNAI1,
DNAJB12, DNAJB6, DNAJC10, DNAJC21, DNAJC3, DNAJC5, DNM1L, DNMBP, DNPH1, DNTTIP1, DOC2B, DOCK6, DOCK7, DOCK9, DOHH, DONSON, DPF1, DPH7, DPP8, DPP9, DPPA2, DPY19L2, DPYSL3, DRC11, DRC2,
DRC8, DRC9, DRD2, DRG2, DSCC1, DST, DSTYK, DTD1, DTNB, DTWD1, DTWD2, DUS1L, DUSP22, DUSP5, DUT, DUX4, DYNC2I1, DYNLT2, DYRK4, DZANK1, E2F5, EAF1, EAF2, EARS2, EBAG9,
EBF1, EBF4, EBNA1BP2, EBPL, ECHS1, ECI2, ECM2, EDA2R, EDEM3, EEF2K, EEIG2, EFCAB10, EFCAB13, EFCAB14, EFCAB7, EFL1, EFTUD2, EGLN2, EGLN3, EHMT1, EID3, EIF1, EIF2AK1, EIF2AK4, EIF2D,
EIF3F, EIF3G, EIF3H, EIF4A3, EIF4B, EIF4E2, EIF4EBP1, EIF4ENIF1, EIF5, ELAC2, ELAPOR1, ELAVL4, ELMOD3, ELOVL2, ELP2, ELP4, EML1, EML3, EML6, EMX2, ENDOU, ENPP1, ENPP2, ENPP3, ENTPD4,
ENY2, EP300, EPB41, EPB41L5, EPB42, EPG5, EPHB3, EPHB6, EPHX2, EPN1, EPRS1, EPS15, ERAL1, ERBB2, ERBB3, ERBB4, ERC1, ERCC6L2, ERGIC2, ERMAP, ERMARD, ERO1A, ERRFI1, ERVK3-1, ESRP1,
ESYT1, ESYT2, ESYT3, ETFA, ETV2, EVA1A, EVA1C, EXD1, EXD2, EXD3, EXO1, EXO5, EXOC1, EXOC3, EXOC4, EXOC6, EXOSC2, EXOSC3, EXOSC9, F2RL1, FAABTP, FAF2, FAM107B, FAM114A1, FAM117A,
FAM120A2P, FAM120C, FAM133B, FAM13A, FAM149B1, FAM151B, FAM153A, FAM162A, FAM169BP, FAM174B, FAM177B, FAM185A, FAM193A, FAM193B, FAM204A, FAM20A, FAM217A, FAM222B, FAM227B, FAM228B, FAM234B, FAM24B, FAM53C, FAM81A, FAM91A1,
FANCC, FANCD2, FANCI, FANCL, FANCM, FANK1, FARP2, FASTKD1, FASTKD3, FAT3, FBF1, FBLIM1, FBLN5, FBXL12, FBXL20, FBXL5, FBXO22, FBXO25, FBXO27, FBXO3, FBXO31, FBXO34, FBXO38, FBXO4, FBXO8,
FBXW4, FCF1, FCRLB, FDFT1, FEM1B, FER, FERMT2, FFAR2, FFAR4, FGF12, FGF5, FHAD1, FHIP2A, FIBIN, FIGN, FIGNL1, FILIP1L, FKBP11, FKBP1B, FKSG49, FKTN, FLI1, FLOT2, FLT1, FLVCR1,
FMC1, FMN2, FMNL2, FMNL3, FN1, FNBP4, FNDC3B, FNDC9, FNTB, FOS, FOXA1, FOXA2, FOXG1, FOXJ3, FOXK2, FRA10AC1, FRG1, FRMD6, FSIP2, FTCD, FTMT, FTO, FUS, FXR1, FYRD1,
FZD5, G0S2, G2E3, G3BP1, G3BP2, G6PC2, GABBR2, GABRP, GADD45B, GALNT5, GALNT7, GALNTL5, GANC, GAPVD1, GAREM1, GARIN1B, GARIN6, GARNL3, GARS1, GART, GAS7, GASK1B, GATAD2A, GATM, GBA1,
GBP1, GBX1, GCC2, GCFC2, GCKR, GCLC, GCLM, GCM1, GCN1, GDA, GDAP1L1, GDE1, GDI2, GEN1, GET1, GGACT, GIGYF1, GIGYF2, GIPC1, GIT2, GJC1, GK3, GKAP1, GLB1, GLB1L3,
GLCCI1, GLDC, GLIPR1L2, GLIPR2, GLRX2, GLRX3, GLS, GLT8D1, GLT8D2, GLTP, GLUL, GMEB2, GMFB, GMNC, GNAI1, GNAI3, GNE, GNL3, GNL3L, GNPTAB, GNS, GOLGA1, GORAB, GOSR1, GOSR2,
GP2, GPAM, GPAT4, GPATCH4, GPHN, GPN2, GPN3, GPR107, GPR157, GPR21, GPR87, GRAMD1B, GRAMD1C, GREM1, GREM2, GRIK2, GRK4, GRK6, GRM4, GRM8, GRPEL1, GRPEL2, GSDME, GSE1, GSG1L,
GSN, GSPT1, GSTA4, GSTCD, GSTO2, GTF2A1L, GTF2E2, GTF2H1, GTF2H3, GTF3C1, GTF3C3, GTSE1, GULP1, GXYLT1, GYG1, GZF1, GZMK, H2AC7, H2AZ1, H2BC4, H3C1, H4C1, HABP2, HACD2, HACD4,
HADH, HADHB, HAND2, HARS1, HARS2, HAUS1, HAUS4, HAVCR2, HDAC2, HDAC9, HDDC3, HEATR1, HEATR5A, HECTD1, HECTD3, HECTD4, HECW1, HECW2, HELB, HELZ, HEMK2, HERC3, HERC4, HERPUD1, HEY1,
HEYL, HFM1, HHIPL2, HIBADH, HIF1A, HIF1AN, HIKESHI, HINT1, HIPK2, HIPK3, HIRA, HJV, HLA-B, HLA-F, HLCS, HMBOX1, HMGB1, HMGN3, HMGN4, HNF4A, HNRNPA1, HNRNPA3, HNRNPC, HNRNPD, HNRNPF,
HNRNPLL, HNRNPU, HNRNPUL1, HOGA1, HOMEZ, HOXA3, HOXD8, HP, HP1BP3, HPCAL1, HPS5, HR, HS3ST2, HS3ST6, HSD17B12, HSD17B3, HSD17B6, HSD17B7, HSP90AA1, HSPA13, HSPA1A, HSPA1B, HSPA4, HSPA6, HSPA9,
HSPBP1, HSPG2, HSPH1, HTR3C, HTT, HUS1, HUWE1, HYCC1, HYCC2, IARS1, IBA57, IBTK, ICA1L, IDI1, IFIT1, IFITM5, IFT122, IFT27, IFT43, IFT46, IFT56, IFT74, IFT88, IGBP1, IGKV1-12,
IGKV1-8, IGKV1D-8, IGKV3-11, IGKV6D-41, IGLV1-44, IGLV6-57, IGSF10, IGSF22, IHH, IK, IKZF2, IL10RA, IL12RB2, IL15, IL17RC, IL18R1, IL18RAP, IL20, IL2RB, IL4I1, IL5, IL6ST, ILF2, ILK, IMMP1L,
IMPACT, IMPDH1, INO80, INO80D, INPP5B, INPP5F, INSL6, INTS10, INTS12, INTS14, INTS15, INTS4, INTS8, INTS9, INTU, INVS, IPO4, IPO5, IPO9, IQCB1, IQCE, IQCK, IQGAP1, IQGAP2, IQSEC1,
IRF3, IRF6, IRF9, IRS2, ISCU, ISG20L2, ISL2, ITFG1, ITFG2, ITGA3, ITGAE, ITGB1, ITGB3BP, ITGB7, ITIH4, ITK, ITM2B, ITPKC, ITPR1, ITPR2, ITSN1, IWS1, JADE1, JAKMIP1, JAKMIP2,
JARID2, JCHAIN, JMJD1C, JMJD4, JPH2, JPH3, JRKL, JUN, KALRN, KANSL1, KANSL3, KARS1, KAT8, KATNB1, KATNIP, KBTBD11, KBTBD4, KCNIP2, KCNIP4, KCNJ15, KCNJ6, KCNK4, KCNMB3, KCNN2, KCNN3,
KCNQ2, KCNQ5, KCNT1, KCNV1, KCTD10, KCTD13, KCTD14, KCTD16, KCTD20, KCTD5, KDM2A, KDM3A, KDM3B, KDM4A, KDM4B, KDM5A, KDM5B, KEL, KIAA0513, KIAA0825, KIAA1586, KIAA1958, KIAA2013, KIF13A, KIF14,
KIF15, KIF21A, KIF23, KIF27, KIF4B, KIF5B, KIF5C, KIF6, KIFC2, KIZ, KLF7, KLHDC1, KLHDC2, KLHDC4, KLHL23, KLRC1, KMT2A, KMT2D, KMT5B, KNL1, KNOP1, KPNA2, KPNA6, KPNB1, KRAS,
KRT36, KRT4, KRT6A, KSR1, KYAT1, LACTB, LAIR1, LAMA1, LAMA4, LAMA5, LAMP1, LARGE1, LARP4, LARS1, LASP1, LBR, LCA5L, LCAT, LCE1B, LCE3D, LCE3E, LCE4A, LCMT1, LCN10, LCP1,
LDAH, LDB3, LDHA, LDHB, LECT2, LEF1, LEFTY1, LEKR1, LEO1, LEPR, LEPROT, LGALS13, LGALS9, LGMN, LHFPL3, LHFPL4, LHX8, LIG1, LIG3, LIG4, LILRB1, LILRB3, LIMA1, LIMS1, LIPC,
LIX1L, LLGL2, LMAN1, LMBR1, LMBRD1, LMLN, LMNB2, LMNTD1, LMO1, LMTK3, LONRF2, LPCAT3, LPIN1, LPIN2, LPP, LRCH3, LRP3, LRP6, LRPPRC, LRRC20, LRRC23, LRRC32, LRRC37A, LRRC37A3, LRRC52,
LRRC59, LRRC63, LRRC8A, LRRFIP1, LRRFIP2, LRRK1, LRRTM4, LSG1, LSM11, LSM14A, LTA4H, LTN1, LUC7L3, LURAP1L, LXN, LY6G6C, LY86, LYAR, LYLDT1, LYN, LYPLAL1, LYRM9, LYZ, LYZL6, LZIC,
MACF1, MAGOHB, MAK16, MAML1, MAML3, MAN1A2, MAN1C1, MAN2C1, MANBAL, MANEAL, MANF, MANSC1, MAP1LC3A, MAP1LC3B, MAP3K4, MAP4, MAP4K2, MAP7, MAPK14, MAPK7, MAPK8, MAPK8IP3, MAPKAP1, MAPKBP1, MAPRE3,
MARCHF4, MARCHF6, MARCHF7, MARF1, MARK2, MARK3, MARS1, MARVELD2, MARVELD3, MASP2, MAST1, MATCAP2, MATN1, MATN2, MATR3, MAVS, MBD5, MBL2, MBOAT2, MBTD1, MBTPS1, MBTPS2, MCC, MCEE, MCFD2,
MCL1, MCM10, MCM4, MCM8, MCM9, MCMBP, MCMDC2, MCOLN1, MCRIP2, MCTP1, MCUB, MDC1, MDH1, MDM2, MECOM, MECR, MED12, MED13, MED15, MED23, MED24, MED31, MED4, MED9, MEF2C,
MEGF8, MEI1, MELTF, MEMO1, MEN1, MET, METAP2, METTL15, METTL22, METTL23, METTL25, METTL25B, METTL26, METTL2A, METTL4, METTL5, METTL6, METTL9, MEX3D, MFAP5, MFN1, MFSD6, MGA, MGST1, MIA2,
MIA3, MICAL2, MICU2, MICU3, MINDY3, MIS12, MIX23, MKLN1, MKRN3, MLLT6, MLXIP, MMAB, MMD, MMP17, MND1, MOB4, MON1B, MORC3, MORF4L1, MORN4, MORN5, MPC2, MPHOSPH10, MPHOSPH9, MPI,
MPP2, MPPE1, MPRIP, MRAS, MROH6, MROH7, MRPL16, MRPL19, MRPL33, MRPL40, MRPL44, MRPL48, MRPL53, MRPL9, MRPS10, MRPS22, MRPS30, MRPS5, MRTFA, MS4A13, MT1HL1, MTCH2, MTF2, MTFR1, MTG1,
MTG2, MTHFD1, MTHFD1L, MTIF2, MTIF3, MTLN, MTMR10, MTMR11, MTMR2, MTO1, MTOR, MTR, MTRF1L, MTRR, MTUS1, MUC5B, MUTYH, MVK, MX2, MYEOV, MYH10, MYH11, MYNN, MYO10, MYO1A,
MYO1D, MYO1H, MYO3A, MYO6, MYO7A, MYOF, MYRFL, MYSM1, NAA25, NAA35, NAALADL2, NACA, NACAD, NACC1, NAIP, NANOGNB, NANS, NAP1L4, NAPEPLD, NARS2, NASP, NAV2, NAV3, NBAS, NCALD,
NCAN, NCAPD3, NCAPG2, NCAPH, NCDN, NCEH1, NCK1, NCK2, NCKIPSD, NCOA6, NCOA7, NCOR1, NCSTN, NDC80, NDE1, NDST1, NDST2, NDUFA6, NDUFA8, NDUFA9, NDUFAF5, NDUFAF6, NDUFAF7, NDUFB3, NDUFB8,
NDUFB9, NDUFC1, NDUFC2, NDUFC2-KCTD14, NDUFS3, NDUFS7, NEB, NEDD9, NEIL3, NEK1, NEK10, NEMF, NET1, NETO2, NEURL4, NFE2L2, NFIC, NFS1, NFU1, NHEJ1, NICN1, NID2, NIN, NIPBL, NKX2-1,
NLRP3, NLRP5, NMD3, NME1, NME2, NME7, NMNAT1, NMRK1, NMT1, NOB1, NOC3L, NOD2, NOL4, NOL4L, NOL7, NOM1, NOP14, NOP16, NOP58, NOX3, NOX5, NOXA1, NPAS1, NPC1, NPEPPS,
NPHP3, NPL, NPW, NQO2, NR1D2, NR1H3, NR1I2, NR2C1, NR2E3, NR3C1, NR4A1, NR4A2, NRBP1, NRDC, NREP, NRF1, NRG4, NRIP2, NRXN1, NSD1, NSD2, NSFL1C, NSL1, NSUN2, NSUN3,
NT5C3A, NTF3, NUB1, NUBPL, NUCB2, NUCLEOLIN, NUDC, NUDT14, NUDT6, NUF2, NUP107, NUP133, NUP155, NUP160, NUP188, NUP205, NUP214, NUP37, NUP43, NUP54, NUP62, NUP85, NUP88, NUP98, NVL,
NXF1, NXPH3, OAS2, OAZ3, OBSL1, OCIAD1, OCRL, ODAD1, ODC1, OGA, OGFOD1, OGT, OLA1, OLR1, OMD, OOEP, OR2L8, OR52B6, OR5A1, OR6B2, OR6C1, OR6Q1, OR7A10, OR7A5, OR7C1,
OR8J3, OR8S1, ORAI1, ORC4, ORM1, OSBP2, OSBPL11, OSBPL5, OSBPL8, OSBPL9, OSER1, OSGEP, OSTF1, OTUD4, OTULIN, OXR1, P2RX4, P2RY8, P3H3, P4HA3, P4HB, PA2G4, PABPC1, PABPC1L, PABPC4,
PACC1, PADI1, PADI2, PAFAH1B1, PAICS, PAIP1, PAIP2B, PAK1, PALS1, PAMR1, PANK3, PAPOLA, PARK7, PARP11, PARP2, PARVA, PATJ, PAX6, PAX9, PAXBP1, PAXIP1, PBRM1, PBX1, PCBP2, PCCB,
PCDH7, PCDHGA2, PCDHGA3, PCDHGA8, PCDHGA9, PCED1B, PCGF3, PCLAF, PCLO, PCM1, PCNX1, PCNX2, PCOLCE2, PCSK5, PCTP, PCYT1A, PDCD6IP, PDCD7, PDCL2, PDE4A, PDE4D, PDE7B, PDE8A, PDLIM2, PDPR,
PDXK, PDZD2, PEAK1, PEF1, PES1, PEX1, PFKFB2, PFKFB4, PFN4, PGBD2, PGCKA1, PGF, PGM2, PGM2L1, PHACTR1, PHACTR3, PHAF1, PHAX, PHB1, PHC1, PHC2, PHC3, PHF11, PHF12, PHF20,
PHF21A, PHF7, PHF8, PHKG2, PHLDA3, PHLDB1, PHOX2B, PI3, PICALM, PID1, PIGB, PIGBOS1, PIGC, PIGG, PIGK, PIK3CA, PIK3R3, PIM2, PIP5K1A, PIPOX, PITPNC1, PIWIL2, PKD1L2, PKD2, PKIB,
PKM, PKN2, PKNOX2, PLAA, PLBD1, PLD1, PLEKHA8, PLEKHB2, PLEKHH1, PLPP5, PLS1, PLXNA2, PLXND1, PM20D1, PMEL, PML, PMM2, PNKD, PNN, PNPLA6, PNPT1, POC1B, POC1B-GALNT4, POFUT1, POFUT2,
POGLUT1, POGZ, POLA2, POLD2, POLG, POLG2, POLL, POLQ, POLR2H, POLR2K, POLR3D, POLR3E, POMP, POP1, POT1, POU2F3, POU3F1, PPA2, PPAT, PPEF2, PPFIA1, PPFIA3, PPID, PPM1E, PPM1K,
PPME1, PPP1R11, PPP1R14A, PPP1R14B, PPP1R1C, PPP1R2B, PPP1R37, PPP1R3C, PPP1R8, PPP2CB, PPP2R1B, PPP2R2C, PPP2R3A, PPP2R3C, PPP2R5C, PPP3CA, PPP3CB, PPP3CC, PPP4R1, PPP4R3A, PPP6R2, PPP6R3, PPRC1, PPWD1, PRCC,
PRDM4, PRDX3, PRDX5, PRH1, PRKAB1, PRKAB2, PRKACA, PRKACB, PRKAG2, PRKCB, PRKCH, PRKD3, PRKRA, PRLR, PRM1, PRMT5, PRNP, PROK1, PROM1, PRORP, PROSER2, PROX2, PRP4K, PRPF18, PRPF3,
PRPF38A, PRPF40A, PRPF8, PRR11, PRR23A, PRR23B, PRR4, PRR5, PRR5L, PRRC2B, PRRC2C, PRSS12, PRSS3, PRSS35, PRSS45P, PRSS48, PRSS56, PRTN3, PRUNE2, PSAPL1, PSEN1, PSMB3, PSMC1, PSMC6, PSMD1,
PSMD11, PSMD14, PSMD3, PSMD5, PSMD6, PSMD7, PSME2, PSME4, PSMF1, PSMG2, PSPC1, PSPH, PTCD1, PTCD3, PTDSS2, PTK2, PTK7, PTPN18, PTPN2, PTPN21, PTPRD, PTPRG, PTTG1IP, PUM2, PVRIG,
PWP1, PXT1, PYGO2, PYROXD1, PYURF, PZP, QTRT2, R3HCC1, R3HDM2, R3HDML, RAB11A, RAB11FIP3, RAB21, RAB27A, RAB3IL1, RAB44, RAB5B, RAB6C, RABGAP1, RABGGTB, RAC1, RACGAP1, RACK1, RAD17, RAD21,
RAD50, RAD51AP1, RAD51C, RAF1, RALYL, RAP2C, RAPGEF1, RARG, RARRES1, RARS1, RASAL2, RASAL3, RASGEF1C, RASGRF2, RASGRP3, RASSF10, RASSF4, RASSF5, RAX, RB1, RBFA, RBL2, RBM17, RBM24, RBM25,
RBM34, RBM39, RBM4, RBM45, RBM47, RBM5, RBP5, RBX1, RC3H2, RCC2, RCN1, RCOR2, RCOR3, RDH13, REC8, REEP5, REL, RET, REXO4, RFC4, RFFL, RFTN1, RFX7, RGN, RGPD4,
RGS12, RGS3, RGS5, RGS6, RGS7, RHBDF1, RHEB, RHOT1, RIDA, RIIAD1, RILPL1, RIMS1, RIN2, RIOK1, RIOX2, RIPPLY2, RMDN1, RNASE11, RNASE2, RNASE4, RNASE8, RNASEH1, RND3, RNF138, RNF14,
RNF141, RNF150, RNF167, RNF182, RNF185, RNF19A, RNF212B, RNF213, RNF217, RNF220, RNF39, RNF6, RNF7, RNGTT, RNPC3, ROR1, RP9, RPF2, RPGRIP1L, RPH3A, RPL22L1, RPL23, RPL37, RPL4, RPL6,
RPN2, RPP38, RPS19, RPS29, RPS3A, RPS7, RPSA, RPUSD2, RPUSD4, RRP12, RRP8, RSPRY1, RSRC2, RTCB, RTEL1, RTN4, RTTN, RUBCNL, RUFY1, RWDD2B, RYK, RYR3, S100A2, S100A7, S100PBP,
SACM1L, SAFB2, SAMD3, SAMD4B, SAMM50, SANBR, SAP18, SARAF, SART3, SASH1, SAXO2, SAYSD1, SBF2, SCAF11, SCAI, SCAND1, SCAND3, SCCPDH, SCFD1, SCMH1, SCML4, SCN7A, SCNN1A, SCRIB, SCRN3,
SCYL2, SDCBP2, SDCCAG8, SDF2, SDHC, SDHD, SEC11A, SEC11C, SEC13, SEC16B, SEC22B, SEC22C, SEC23A, SEC23B, SEC23IP, SEC24B, SEC31A, SEC31B, SEC61A1, SEC61A2, SEC62, SEC63, SECISBP2, SECTM1, SEH1L,
SEL1L, SEL1L2, SELENOH, SEMA5A, SENP5, SENP6, SENP7, SEPTIN10, SEPTIN2, SEPTIN4, SEPTIN5, SEPTIN9, SERF2, SERP1, SERPINE3, SERTAD3, SERTM1, SETD5, SETD6, SETD7, SF3A1, SF3A3, SF3B1, SF3B3, SF3B4,
SFI1, SFMBT1, SFMBT2, SFR1, SFSWAP, SFT2D1, SFXN1, SGCB, SGO1, SH2B1, SH2D4A, SH2D4B, SH2D7, SH3BGR, SH3BP2, SH3D19, SH3RF2, SH3TC2, SHF, SHOX2, SHQ1, SIMC1, SINHCAF, SIPA1, SIPA1L1,
SIPA1L2, SIPA1L3, SIRT1, SKIC3, SLAMF8, SLC11A2, SLC12A4, SLC12A5, SLC12A9, SLC13A5, SLC14A2, SLC15A3, SLC15A4, SLC17A1, SLC19A2, SLC1A2, SLC20A1, SLC20A2, SLC22A16, SLC22A4, SLC24A1, SLC25A17, SLC25A25, SLC25A3, SLC25A37,
SLC25A45, SLC25A52, SLC26A5, SLC26A8, SLC27A4, SLC2A3, SLC2A4, SLC2A5, SLC30A10, SLC30A5, SLC35A1, SLC35A3, SLC35B1, SLC35B4, SLC35E3, SLC35E4, SLC36A1, SLC36A3, SLC37A3, SLC38A8, SLC39A11, SLC39A13, SLC3A1, SLC41A3, SLC43A1,
SLC44A1, SLC46A3, SLC4A11, SLC5A7, SLC6A1, SLC6A13, SLC6A16, SLC7A8, SLC9A7, SLF1, SLIRP-OT1, SLIT3, SLX9, SMAD3, SMAD7, SMARCAD1, SMARCC1, SMARCC2, SMARCD1, SMARCD3, SMC4, SMC6, SMG1, SMG6, SMG9,
SMIM14, SMIM15, SMIM19, SMIM2, SMIM26, SMIM36, SMIM43, SMIM8, SMUG1, SMYD3, SNAP23, SNAP47, SNCAIP, SND1, SNED1, SNPH, SNRNP40, SNRPC, SNRPE, SNUPN, SNW1, SNX11, SNX12, SNX13, SNX14,
SNX16, SOCS2, SOCS4, SOHLH2, SORBS2, SORD, SORL1, SOS2, SOWAHC, SP1, SP100, SP140, SP140L, SP4, SPA17, SPACA1, SPAG16, SPAG17, SPAG9, SPATA1, SPATA12, SPATA18, SPATS2L, SPC25, SPG7,
SPICE1, SPINK13, SPINK4, SPINK9, SPOCK3, SPOP, SPPL3, SPRTN, SPTAN1, SPTBN2, SQLE, SRBD1, SRCAP, SRCIN1, SRFBP1, SRP19, SRP54, SRP72, SRPK1, SRRM1, SRRM2, SRRM3, SRSF10, SRSF11, SRSF3,
SRSF4, SRSF5, SSB, SSBP1, SSBP2, SSH3, SSPOP, SSR3, SSUH2, ST6GAL1, ST6GALNAC3, ST8SIA1, STAB2, STAG1, STAMBP, STARD10, STARD5, STARD6, STARD9, STAT1, STAT3, STAT4, STK32C, STK36, STK38L,
STMN3, STN1, STON1, STON2, STPG4, STRIP1, STRIP2, STT3A, STX12, STX18, STX2, STXBP3, STYX, SUDS3, SUGT1, SULF2, SULT1A1, SULT1C4, SUMO1, SUN1, SUN3, SUPT3H, SUPT6H, SUPV3L1, SUV39H2,
SVBP, SVOP, SVOPL, SWAP70, SYNCRIP, SYNE1, SYNE2, SYNJ2, SYNPO2L, SYNRG, SYTL1, TACC1, TACC2, TAF15, TAF2, TAF4B, TAL1, TAMM41, TANC2, TAOK1, TAPT1, TARBP1, TARS1, TARS2, TARS3,
TAS2R14, TAS2R31, TASOR, TASOR2, TATDN1, TATDN3, TAX1BP1, TBC1D14, TBC1D19, TBC1D23, TBC1D30, TBC1D4, TBCB, TBCD, TBK1, TBL1XR1, TBPL1, TBXAS1, TCAF1, TCAIM, TCEA1, TCEAL4, TCEANC2, TCERG1, TCF12,
TCL1A, TCTN1, TDG, TDH, TDP2, TDRD1, TDRD9, TDRP, TEAD4, TECR, TEFM, TENM2, TENM4, TENT2, TENT4B, TERF2, TEX15, TEX2, TEX264, TEX38, TEX48, TEX9, TFCP2, TFDP2, TFG,
TFIP11, TFRC, TG, TGFB3, TGIF1, TGS1, THADA, THBS4, THEM4, THOC3, THUMPD1, TIA1, TIAL1, TIAM2, TIGAR, TIGD1, TIMELESS, TIMM10, TLE4, TLK1, TLK2, TLN1, TLN2, TM2D1, TM2D2,
TM2D3, TM7SF3, TMBIM1, TMC1, TMC4, TMCO2, TMED5, TMEM101, TMEM11, TMEM117, TMEM128, TMEM131, TMEM145, TMEM167A, TMEM167B, TMEM170A, TMEM170B, TMEM176A, TMEM176B, TMEM179B, TMEM209, TMEM212, TMEM218, TMEM222, TMEM247,
TMEM248, TMEM252, TMEM253, TMEM254, TMEM259, TMEM268, TMEM269, TMEM39A, TMEM44, TMEM52B, TMEM59, TMEM62, TMEM63A, TMEM68, TMEM87B, TMEM9, TMF1, TMOD3, TMPRSS13, TMPRSS4, TMTC4, TNFAIP3, TNFAIP8, TNFRSF10B, TNPO3,
TNRC6A, TNS1, TNS3, TOMM20, TOP3B, TOPBP1, TPCN2, TPD52, TPK1, TPM1, TPO, TPP2, TPR, TPRKB, TPST1, TPST2, TRA2A, TRA2B, TRAF1, TRAF3IP3, TRAJ32, TRAJ59, TRAPPC11, TRAPPC13, TRAPPC2,
TRAPPC2B, TRBV3-1, TRBV6-4, TRDMT1, TRIB3, TRIM11, TRIM23, TRIM27, TRIM34, TRIM37, TRIM41, TRIM9, TRIML2, TRIO, TRIP11, TRIP4, TRMT11, TRMT112, TRMT61B, TRPC4AP, TRPM1, TRPM8, TSC1, TSC22D1, TSEN15,
TSHR, TSLIG2, TSLIG3A, TSNAX, TSPAN31, TSPAN32, TSTD3P, TTC1, TTC17, TTC19, TTC24, TTC3, TTC4, TTC5, TTC6, TTC9C, TTK, TTLL10, TTLL4, TTLL6, TUBA4A, TUFM, TULP3, TUNAR, TUT4,
TVP23B, TXNDC11, TXNRD1, TYW3, U2AF2, UBAP1L, UBAP2, UBAP2L, UBC, UBE2D1, UBE2D3, UBE2E1, UBE2I, UBE2N, UBE2T, UBE2V1, UBE3A, UBE3D, UBL7, UBR4, UBR5, UBTD2, UBXN4, UFSP2, UGCG,
UGGT1, UGP2, UGT1A10, UHRF1, UMPS, UQCC1, UQCC2, UQCC6, UQCRC1, UQCRC2, UQCRH, URB1, URGCP, UROD, USB1, USF3, USP22, USP30, USP33, USP34, USP37, USP39, USP4, USP40, USP42,
USP44, USP54, USP6NL, USPL1, UTP18, UTP23, UTP4, UTP6, UTRN, UVRAG, VAMP1, VAMP7, VCPKMT, VILL, VPS13D, VPS26B, VPS33A, VPS33B, VPS37A, VPS37C, VPS45, VPS51, VPS52, VPS72, VPS9D1,
VRK2, VTA1, VWA1, VWA8, VWCE, WASF3, WASHC2C, WASHC4, WBP2NL, WDCP, WDHD1, WDPCP, WDR11, WDR12, WDR20, WDR3, WDR33, WDR36, WDR37, WDR41, WDR45, WDR59, WDR76, WDR77, WFDC3,
WIPF2, WIPF3, WLS, WNK1, WNK2, WNK4, WNT7A, WSB1, WSB2, WWP1, WWP2, XPA, XPC, XPO1, XPO5, XPO6, XPO7, XPOT, XRCC1, XRCC4, XYLT1, YARS1, YEATS2, YJU2, YLPM1,
YY1AP1, ZACN, ZBED11, ZBTB20, ZBTB26, ZBTB38, ZBTB41, ZBTB7B, ZBTB7C, ZC3H10, ZC3H11A, ZC3H12D, ZC3H13, ZC3H14, ZC3H15, ZC3H18, ZC3H7A, ZCCHC10, ZCCHC2, ZCCHC4, ZCCHC7, ZCWPW1, ZCWPW2, ZDHHC11, ZDHHC17,
ZDHHC24, ZDHHC3, ZDHHC7, ZFAND4, ZFAND6, ZFP30, ZFP64, ZFR, ZFY, ZFYVE26, ZHX3, ZKSCAN3, ZMAT1, ZMAT2, ZMIZ1, ZMPSTE24, ZMYND8, ZNF10, ZNF138, ZNF146, ZNF148, ZNF169, ZNF174, ZNF207, ZNF212,
ZNF23, ZNF234, ZNF24, ZNF248, ZNF260, ZNF28, ZNF30, ZNF311, ZNF320, ZNF335, ZNF341, ZNF346, ZNF354B, ZNF358, ZNF385A, ZNF385B, ZNF396, ZNF397, ZNF410, ZNF414, ZNF415, ZNF419, ZNF43, ZNF432, ZNF433,
ZNF44, ZNF451, ZNF461, ZNF468, ZNF480, ZNF487, ZNF493, ZNF496, ZNF501, ZNF502, ZNF529, ZNF532, ZNF540, ZNF547, ZNF549, ZNF550, ZNF557, ZNF567, ZNF568, ZNF571, ZNF573, ZNF574, ZNF582, ZNF583, ZNF587,
ZNF587B, ZNF607, ZNF610, ZNF614, ZNF616, ZNF623, ZNF638, ZNF639, ZNF641, ZNF665, ZNF668, ZNF675, ZNF682, ZNF683, ZNF692, ZNF714, ZNF726, ZNF728, ZNF730, ZNF750, ZNF761, ZNF765, ZNF776, ZNF778, ZNF783,
ZNF793, ZNF804A, ZNF839, ZNF846, ZNF98, ZNFX1, ZPBP, ZSCAN12, ZSCAN32, ZSWIM5, ZSWIM8, ZSWIM9, ZWILCH, ZZEF1
